# thymine transport

Organism: Sus scrofa
Source: Gene Ontology annotations
Aspect: biological process
Evidence codes: IBA biological aspect of ancestor; IEA electronic annotation

The directed movement of thymine, 5-methyluracil, into, out of or within a cell, or between cells, by means of some agent such as a transporter or pore.

Genes annotated directly (1):
- SLC29A2 (solute carrier family 29 member 2): involved in, IBA; IEA

Identifier: GO:0035364
Synonyms: 5-methyluracil transport; thymine transmembrane transport
Parent terms: is a pyrimidine nucleobase transport
